Kinase: BRSK1 (BR serine/threonine kinase 1)
Species: Homo sapiens
Database: KEA3, PhosphoSitePlus 2021 library
Content: substrates from PhosphoSitePlus

Substrates (6):
- BRSK1 (BR serine/threonine kinase 1)
- CDC25B (cell division cycle 25B)
- CDC25C (cell division cycle 25C)
- PRKAA1 (protein kinase AMP-activated catalytic subunit alpha 1)
- TUBG1 (tubulin gamma 1)
- WEE1 (WEE1 G2 checkpoint kinase)
